Organism: Mus musculus
Source: Rat Genome Database disease ontology annotations
Further genes annotated only to more specific terms: 1222
Evidence codes: IDA direct assay; ISO sequence orthology

Genes annotated directly (41):
- Ankrd11 (ankyrin repeat domain 11): ISO from ClinVar PMID:25356970
- Grhl3 (grainyhead like transcription factor 3): ISO from ClinVar PMID:24360809
- Kmt2d (lysine (K)-specific methyltransferase 2D): ISO from ClinVar PMID:12482968
- Vps13b (vacuolar protein sorting 13B): susceptibility, ISO PMID:12730828
- Cnot1 (CCR4-NOT transcription complex, subunit 1): ISO from ClinVar PMID:25741868
- Setbp1 (SET binding protein 1): ISO from CTD PMID:20436468
- Col2a1 (collagen, type II, alpha 1): ISO from ClinVar PMID:10353778
- Pten (phosphatase and tensin homolog): ISO from CTD PMID:18759867
- Chd7 (chromodomain helicase DNA binding protein 7): ISO from ClinVar PMID:25356970
- Nrxn1 (neurexin I): ISO from CTD PMID:18057082
- Col4a1 (collagen, type IV, alpha 1): ISO from ClinVar PMID:12525718
- Nphp3 (nephronophthisis 3 (adolescent)): ISO PMID:18371931
- Cngb3 (cyclic nucleotide gated channel beta 3): ISO from ClinVar PMID:15657609
- Myt1l (myelin transcription factor 1-like): ISO from ClinVar PMID:25741868
- Chuk (conserved helix-loop-helix ubiquitous kinase): ISO from CTD PMID:20961246
- Pold1 (polymerase (DNA directed), delta 1, catalytic subunit): ISO from CTD PMID:23770608
- Tbx3 (T-box 3): susceptibility, ISO PMID:10330342
- mt-Cytb (cytochrome b, mitochondrial): ISO from ClinVar PMID:11601507
- Lefty2 (left-right determination factor 2): ISO from CTD PMID:10053005
- Arid1b (AT-rich interaction domain 1B): ISO from ClinVar PMID:25356970
- Sptbn1 (spectrin beta, non-erythrocytic 1): IDA PMID:12543979
- Crlf1 (cytokine receptor-like factor 1): susceptibility, ISO PMID:12509788
- Trp63 (transformation related protein 63): ISO from CTD PMID:21466819
- Fgfr2 (fibroblast growth factor receptor 2): ISO from CTD PMID:10631169
- Dchs2 (dachsous cadherin related 2): ISO from ClinVar PMID:25741868
- Gsk3b (glycogen synthase kinase 3 beta): ISO from CTD PMID:22975441
- Aff4 (AF4/FMR2 family, member 4): ISO from CTD PMID:25730767
- H3f3a (H3.3 histone A): ISO from ClinVar PMID:24493739
- Dock1 (dedicator of cytokinesis 1): ISO from ClinVar PMID:17670792
- Ctnnb1 (catenin beta 1): ISO from CTD PMID:22975441
- Scn5a (sodium channel, voltage-gated, type V, alpha): ISO from ClinVar PMID:10471492
- Unc45b (unc-45 myosin chaperone B): ISO from ClinVar PMID:12356907
- Bmal1 (basic helix-loop-helix ARNT like 1): ISO from CTD PMID:24652800
- Bcs1l (BCS1 homolog, ubiquinol-cytochrome c reductase complex chaperone): susceptibility, ISO PMID:11528392
- Gper1 (G protein-coupled estrogen receptor 1): ISO from CTD PMID:21984484
- Tasp1 (taspase, threonine aspartase 1): ISO from ClinVar PMID:25741868
- Sall1 (spalt like transcription factor 1): ISO PMID:11102974; ISO PMID:16088922
- Kras (Kras proto-oncogene, GTPase): ISO PMID:17056636
- Cdh3 (cadherin 3): susceptibility, ISO PMID:15805154
- Edn3 (endothelin 3): ISO from ClinVar PMID:25356970
- Hhat (hedgehog acyltransferase): ISO from ClinVar PMID:15075292

Disease: Multiple Abnormalities
Congenital abnormalities that affect more than one organ or body structure.
Identifier: DOID:9007653
Synonyms: MULTIPLE CONGENITAL ANOMALIES; Multisystem Disorder
Parent terms: is a Congenital Abnormalities
Child terms with annotated genes: Wolf-Hirschhorn syndrome (6); Costello syndrome (8); Donohue syndrome (1); Carney complex (2); monilethrix (3); Netherton syndrome (3); Weill-Marchesani syndrome (6); Barth syndrome (3); visceral heterotaxy (55); Seckel syndrome (13); asphyxiating thoracic dystrophy (44); Bamforth-Lazarus syndrome (2); Bart-Pumphrey syndrome (1); branchiooculofacial syndrome (2); Ogden syndrome (1); CHARGE syndrome (12); Marshall-Smith syndrome (1); Koolen de Vries syndrome (1); Townes-Brocks syndrome (2); Fontaine progeroid syndrome (1); 3MC syndrome (5); Baraitser-Winter syndrome (2); Warburg micro syndrome (4); Van Maldergem syndrome (3); Van der Woude syndrome (4); ciliopathy (218); hypoparathyroidism-retardation-dysmorphism syndrome (1); chromosome 19q13.11 deletion syndrome (1); chromosome 1q21.1 deletion syndrome (2); chromosome 2p16.1-p15 deletion syndrome (1); SATB2-associated syndrome (2); fibrochondrogenesis (2); Holt-Oram syndrome (3); Kabuki syndrome (8); ablepharon macrostomia syndrome (1); Char syndrome (1); Ritscher-Schinzel syndrome (5); megacystis-microcolon-intestinal hypoperistalsis syndrome (6); ulnar-mammary syndrome (1); hand-foot-genital syndrome (1); Smith-Magenis syndrome (10); congenital secretory sodium diarrhea 3 (1); Pierson syndrome (3); Potocki-Lupski syndrome (2); prune belly syndrome (3); 3-hydroxyisobutryl-CoA hydrolase deficiency (2); ZTTK syndrome (1); combined pituitary hormone deficiency 4 (1); combined or isolated pituitary hormone deficiency 1 (4); Pan-Chung-Bellen syndrome (1); kyphomelic dysplasia (1); autosomal dominant intellectual developmental disorder 22 (1); Arboleda-Tham syndrome (3); vertebral anomalies and variable endocrine and T-cell dysfunction (1); hyperphosphatasia with impaired intellectual development syndrome (7); Sifrim-Hitz-Weiss syndrome (2); desmosterolosis (1); Al Kaissi syndrome (1); joint laxity, short stature, and myopia (1); mucolipidosis II alpha/beta (2)
